Organism: Homo sapiens
Source: Harmonizome dataset GO Molecular Function Annotations 2023
Set type: molecular function
Association: gene-molecular function associations from curated gene annotations
Measurement: association by literature curation

Genes (14):
- ASH1L (ASH1 like histone lysine methyltransferase)
- KMT2A (lysine methyltransferase 2A)
- KMT2B (lysine methyltransferase 2B)
- KMT2C (lysine methyltransferase 2C)
- KMT2D (lysine methyltransferase 2D)
- NSD3 (nuclear receptor binding SET domain protein 3)
- PRDM7 (PR/SET domain 7)
- PRDM9 (PR/SET domain 9)
- SETBP1 (SET binding protein 1)
- SETD1A (SET domain containing 1A, histone lysine methyltransferase)
- SETD1B (SET domain containing 1B, histone lysine methyltransferase)
- SETD3 (SET domain containing 3, actin N3(tau)-histidine methyltransferase)
- SETD4 (SET domain containing 4)
- SETMAR (SET and mariner transposase domain methyltransferase)

Gene set: histone H3K4 methyltransferase activity
Catalysis of the reaction: S-adenosyl-L-methionine + histone H3 L-lysine (position 4) = S-adenosyl-L-homocysteine + histone H3 N6-methyl-L-lysine (position 4). This reaction is the addition of a methyl group onto lysine at position 4 of the histone H3 protein. (Gene Ontology, GO_0042800)
Link: http://amigo.geneontology.org/amigo/term/GO:0042800
